ZNF440 (zinc finger protein 440)
Homo sapiens, ChEA3 tissue library, liver

Content: genes co-expressed with the factor in samples of this tissue

Co-expressed genes (300):
GSG1, ZNF431, ORC4, C4orf36, GRAMD4P3, ZNF793, OPHN1, ZNF8, ODF2L, ZNF814, ASB3, TMEM212, HTN1, ZNF26, NEDD4, CYSLTR1, SMAD2, ZNF587, ZSCAN30, KPNA5, ZNF506, ACBD7, TBC1D8B, FTO, FSIP2,
NPFFR1, ZNF347, SAG, ZNF445, KLHL33, PARP15, CFAP54, SHISA9, ZNF552, WDPCP, ASTN2, SFT2D2, FAM227A, GYG2P1, ZNF382, PCDHA4, REXO1L1P, HINFP, CDKL5, KIR3DX1, ZNF397, RP11-169L17.3, SPC25, PBX1, RP11-402K9.1,
PHC3, ZNF527, AC074141.3, ZNF554, ZNF101, CACNA1D, HERC2P8, RP11-153M7.3, HERC2P5, RP11-307A17.2, ZNF708, ATP9B, ZBTB8B, GABPB2, RP11-648O15.1, ARID2, ZNF43, DDX50P1, HELB, RPS6KA5, MIPOL1, ADCY2, GNRHR2, MGAT4C, ZNF100,
FAM241A, NANOG, ZNF587B, ZNF844, IZUMO2, RP11-497H16.5, RASEF, AL049794.1, PAN3, CEP126, OR4A14P, ELAPOR1, AC004813.1, ZNF551, ST8SIA5, MORN3, SLC35E3, PCDHA9, CYP4F8, RP5-1000K24.2, RP11-111M22.2, ZNF652, XKR9, MDM4, ZNF91,
ZNF766, ZC3H11D, SLC15A2, MBD5, AP4S1, NOS1, HNRNPA1P54, ZNF264, LRIG2, ZNF329, RNFT2, AC016712.1, AGO3, SLC9A4, ARHGAP32, GK5, TRIM13, LDHAL6CP, CFAP107, SYCP2, ZNF70, AL023806.1, BRWD1, VPS13B, CLSTN2,
PPP5D1P, ZNF714, ZNF726, TMEM182, AC073065.3, DRAXIN, EIF4E, ZNF716, ADGRD2, ZFP14, ZNF20, FRMPD3, CTD-2245F17.3, SCAI, ZNF829, SRGAP3, TCEANC2, PATJ, ZNF234, NHSL2, C2orf81, RPAP2, SCAND2P, CYB5R5, INSYN2A,
XRCC2, MEIOC, HTN3, FRK, SENP5, OR7D2, LMX1B, NPEPPS, MBOAT2, MED28, BCAS4, KMT2C, SULT1B1, ASB18, ZNF808, LRRC57, AFF3, OPRD1, CRACR2A, CCSER1, POLR2J3, MED13L, THUMPD1, TET2, CIMIP5,
TNRC6B, NIBAN3, CCDC122, KCNMB1, ZNF549, USP33, AC007040.11, LCOR, LRBA, SANBR, ATXN3, ZNF611, SLC4A8, GLIPR1L2, RC3H1, NEK5, ZNF665, RP11-10O17.1, MORC4, TMEM236, KCNK6, ZNF432, BMPR1B, HMGN1P36, NOPCHAP1,
NOL9, RP11-586D19.1, ZNF850, ZNF562, WDR31, LINC02898, WNK4, CELSR1, HCAR1, KLF8, TMEM45A, ZBTB8A, ZKSCAN3, ADAMTSL3, ZNF713, SPINK9, CEP135, CFAP251, INTU, CHST6, TADA2A, TRPS1, C3orf52, REV3L, CSPG4P12,
PDZD7, PPIP5K2, ATF7IP, MOBP, DCAF16, CIROZ, ADAM3A, OLA1P3, LA16C-431H6.6, ZNF37BP, RP11-455G16.1, RP11-124L9.2, NKTR, LLNLR-304A6.2, ZNF519, CPB1, ZDHHC15, ZNF439, ELOCP33, MLPH, ZNF320, ZNF333, ZNF738, TTC6, ZNF559,
RBM22P2, ZNF626, STMND1, ZFP30, SLC2A11, ABCC5, KB-1562D12.2, ZNF891, ZNF250, ZNF426, SRGAP1, AFG2A, CDH7, SCN3B, CDKAL1, ZNF667, RP11-124D2.7, RP11-617J18.1, CEACAM22P, ZNF586, CACNG8, COL28A1, RP11-255H23.2, RP11-15G8.1, LINC02210,
MAST4, DNAJC10, GUSBP3, ZBTB25, SENP7, ZNF493, UBN2, ZNF568, ZNF774, MRTFB, NBPF6, HNRNPA1P57, NME9, CHST12, MTCO1P28, MAML3, LCLAT1, RP13-213K19.1, MAB21L3, ZNF724, SLC14A2, ZNF225, PSPN, METTL8, ZNF780B
